microRNA set: fatty acid catabolic process (GO:0009062)
Species: Mus musculus
Database: miEAA, GO Annotations indirect mature

microRNAs (12):
mmu-miR-129-5p mmu-miR-149-5p mmu-miR-155-5p mmu-miR-15a-5p mmu-miR-1903 mmu-miR-199a-5p mmu-miR-3067-5p mmu-miR-3102-3p mmu-miR-324-3p mmu-miR-375-3p mmu-miR-703 mmu-miR-706
